Organism: Macaca mulatta
Source: Gene Ontology annotations
Aspect: molecular function
Evidence codes: IBA biological aspect of ancestor; IEA electronic annotation

Genes annotated directly (2):
- SIRT6 (sirtuin 6): enables, IEA
- SIRT7 (sirtuin 7): enables, IBA; IEA

GO term: histone H3K18 deacetylase activity, NAD-dependent
Catalysis of the reaction: histone H3 N6-acetyl-L-lysine (position 18) + NAD+ + H2O = histone H3 L-lysine (position 18) + 2''-O-acetyl-ADP-D-ribose + nicotinamide. This reaction transfers an acetyl group attached to a lysine residue in H3K18 to NAD, producing nicotinamide.
Identifier: GO:0097372
Synonyms: NAD-dependent histone deacetylase activity (H3-K18 specific); NAD-dependent histone H3-K18 deacetylase activity; NAD-dependent histone H3K18 deacetylase activity
Parent terms: is a histone deacetylase activity, NAD-dependent; is a histone H3K deacetylase activity
